# PMC3102668-pone.0019774.s021.xls-LT10 Vs LT9-up Regulation-Pig Gene Symbol

Organism: Homo sapiens
Source: Enrichr library Rummagene signatures
Set type: gene sets mined from supplementary tables of open-access papers
Resource: https://rummagene.com/

Labelled up (31):
FOS, CDH5, HSP90AB3P, ACLY, PLAU, LDHB, ACADL, SOD2, APOE, MYH7, C3, GPX1, CD9, DCN, GADD45A, RPS20, MYH2, HSP90AB1, CKM, TNC, CCL2, FCGR3B, FCGR3A, TPM3, CKMT2,
TPM2, ADSS1, C1QA, RPN1, UCHL1, CAV1

Study: PMC3102668
